# Respiration Disorders

Organism: Homo sapiens
Source: Harmonizome dataset CTD Gene-Disease Associations
Set type: disease
Association: gene-disease associations by manual literature curation
Measurement: association by literature curation

Genes (454):
PDYN, SCGB1A1, GNAS, IL1B, MAPK1, FOS, MAPK3, NOS2, CXCL8, TNF, IL6, CCL3, BAX, EGR1, SOD2, CAT, NFKBIA, ICAM1, CASP3, CCL2, SOD1, JUN, TP53, CXCL1, EDN1,
PTGS2, CALCA, DDIT3, HSPA5, NOS3, GSR, MMP9, CXCL2, CYBB, AKT1, CSF2, GRIN2B, POMC, IL1A, NFKB1, SPP1, TH, TGFB1, HMOX1, COL1A1, VEGFA, BCL2, HSPA8, JUNB, APOE,
CLU, GCH1, FGF2, CCL5, RELA, FAS, IFNG, MPO, IL10, CDKN1A, NR4A1, CX3CL1, EGFR, CCND1, DRD2, VCAM1, MAPK8, EDNRB, APP, CYP1A1, CNR1, GABRG2, CTSB, MYC, CASP9,
CD44, HSPA1A, S100A9, CXCL10, GRIA1, GFAP, CYP2E1, GRIN1, PENK, ADRB2, NQO1, SERPINE1, MMP1, CXCL5, CREB1, NPY, IL18, CEBPB, GSTP1, IGF1, LCN2, GRIN2A, PPARA, CAV1, TNFSF10,
AQP3, FOSB, FOSL1, MMP2, IL4, EDNRA, SELP, CASP8, GCLM, CYCS, IL12B, ATF3, MAPK14, PCNA, TNFRSF1A, IL33R, CRP, BDNF, NGF, PER2, GPX1, BCL2L1, SAA3P, IL2, CFTR,
LTF, GDF15, TLR4, SLC22A2, DRD1, OPRK1, SNCA, SGK1, TIMP1, AGT, NEFH, F3, KLF4, DUSP1, NOX4, DBH, TAC1, CCL11, HSPE1, NRN1, INHBA, PTGS1, PPARG, IL13, PLAU,
EGR2, CYP1A2, CCL7, GSTM1, PER1, SFTPA1, FN1, GCLC, STAT3, GABRA1, CCR5, CHRNA4, CASP6, PRKCA, INS, ANXA2, CD4, MAP2K1, TGFA, ABCB1, GSK3B, NFIL3, COL3A1, PTP4A1, IL1RN,
TFRC, OPRM1, MAOA, AREG, MMP13, ANXA3, TNC, ALB, HSF1, TGFB3, CCL22, GAD2, PLAUR, S100A4, CDH1, SLC6A4, HSPB1, FOXP1, ATF4, ID2, IL2RA, LHB, SCARB1, SLFN12L, CYP1B1,
TIMP2, HSP90AB1, HSP90AA1, CASP1, DLG4, CASP4, GABRB3, HMOX2, NOS1, TRH, PDGFA, CIRBP, F7, HBEGF, CCL20, OPRD1, GSTM2, GSTT1, PLA2G4A, OGG1, S100A8, LTA, CCN2, EPHX2, LITAF,
NEFM, HDC, ADRA2C, CCR6, PLAT, GABRB2, MAP2, CCNG1, PLCB1, LMO7, VIM, NPPA, CRH, BIRC5, CASP7, MME, ANXA1, ACHE, MCL1, MGST1, GPNMB, GADD45A, PPARGC1A, CCL19, GCNT2,
CH25H, CYP3A4, SCNN1A, NCF1, CDK4, CRYAB, ALDH3A1, CXCR4, RB1, PHB1, DHCR24, GSTM3, SPON1, ACTB, UGT1A6, C3, CD14, TF, SERTAD4, PSMB2, PRL, ADORA2A, GAD1, MMP3, ERBIN,
AIF1L, ATF2, CCL17, UGT1A8, ARG2, ABTB3, PRDX6, FGA, PRKCD, ORM2, CCKBR, NPR3, EIF2AK3, GABBR1, IL7, FPR1, EEF2, REN, GABRB1, MMP14, BDKRB1, SERPINA3, RAF1, CYP2C9, IGFBP3,
MT2A, TMC5, SFTPB, CTSL, HSPD1, CCL4, BMP4, BMAL1, COMT, AVP, LDLR, ADORA1, MIF, LTB, HSPA1L, MUC1, RBFOX3, GPRC5B, LEP, YWHAE, RGS17, BNIP3, EGR3, OLR1, PRKCE,
IL5, VCL, MUC5AC, ITGB1, POU5F1, GPX2, RHOA, THBS1, STAT1, TBX21, ADM, KCNK5, KCNB1, AR, DHRS3, FASLG, ANXA5, BCHE, SFTPD, CDKN1B, SCD, HRAS, EIF5, FABP1, NPPB,
NR3C1, PRDX1, SST, SLC6A3, SLC1A3, VWF, IER3, ANGPTL4, IRS1, CXCL3, EREG, CALCRL, ITGAM, SRXN1, CCND3, STAR, CCNB1, PLEC, TIPARP, NGFR, TRPA1, PECAM1, GPX3, CHEK2, MYL1,
BDKRB2, SPHK1, TUBA1A, LPL, OAS1, ALDOC, PLCG1, SOCS3, PLA2G2C, DUSP5, TGFBI, GABRA4, IL1R2, THBD, EHMT2, KRT15, CCNE1, ACTA2, TGFBR1, XBP1, DPYSL3, BLNK, CCR3, NRCAM, IL12A,
IL6ST, GSTO1, PHGDH, MAPK9, CAMK2A, KRAS, HGF, HIF1A, MAPT, HMGCS1, BAG3, MT3, CCNA2, ARF1, PLD1, CXCL9, FST, OPRL1, PSMB6, FCGR2A, GZMA, TMT1A, UNC5B, DNAJA1, CYP2D6,
IGF1R, PPIB, SYNE1, FCER1G, GLIPR1, SQSTM1, NFE2L2, CCNC, IGFBP2, NPY1R, TNFRSF10B, HDAC1, MMP8, FGF10, CP, GCG, BECN1, GSN, CCR2, KCNJ8, H19, PLIN2, TSC22D3, AKR1B10, PKNOX2,
TNFRSF1B, PDLIM1, F2, GSTA4

Link: http://ctdbase.org/detail.go?type=disease&acc=MESH:D012120
